Organism: Homo sapiens
Source: Enrichr library Transcription Factor PPIs
Set type: proteins that physically interact with the named protein or belong to its complex

Genes (37):
BTRC CDK2 CDYL EIF4A3 EWSR1 FBXW11 FBXW2 FBXW4 FBXW5 FBXW7 FBXW8 GRIA2 GSK3B GTF2B HDAC1 HDAC2 HDAC4 HDAC5 HTT KDM5C MAPK8 NANOG NR0B1 RCOR1 RNF2
SIN3A SIN3B SLC6A4 SMARCA4 SMARCC2 SMARCE1 SP1 SP3 SUB1 TBP TERF2 UBC

Gene set: REST
